potassium ion binding
Xenopus laevis, Gene Ontology annotations

Binding to a potassium ion (K+).

Identifier: GO:0030955
Synonyms: K ion binding
Parent terms: is a alkali metal ion binding
Aspect: molecular function
Evidence codes: IEA electronic annotation

Genes annotated directly: enables, IEA (5):
kcna4.S pklr.L pklr.S pkm.L pkm.S
